Organism: Homo sapiens
Source: DISEASES (Jensen lab), knowledge channel; confidence from 1 to 5

Genes annotated directly (9):
- CXCR4 (C-X-C motif chemokine receptor 4): confidence 5, MedlinePlus
- SAA2 (serum amyloid A2): confidence 4, AmyCo
- ACTB (actin beta): confidence 2, AmyCo
- MYD88 (MYD88 innate immune signal transduction adaptor): confidence 5, MedlinePlus
- SAA1 (serum amyloid A1): confidence 4, AmyCo
- ACTG1 (actin gamma 1): confidence 2, AmyCo
- KRT14 (keratin 14): confidence 3, AmyCo
- KRT5 (keratin 5): confidence 3, AmyCo
- KRT1 (keratin 1): confidence 3, AmyCo

Term: ICD10:C85
